Leukocyte, Stomach, Gastric Cancer
Mus musculus, CellMarker 2.0

Cell Ontology: CL:0000738
Papers: Modelling hereditary diffuse gastric cancer initiation using transgenic mouse-derived gastric organoids and single-cell sequencing. The Journal of pathology 2021 (PMID 33797756)
Tissue: Stomach
Condition: Gastric Cancer

Marker genes (1):
- Tyrobp (TYRO protein tyrosine kinase binding protein): experiment (PMID 33797756)
